GO term: negative regulation of mitotic cytokinesis
Species: Aspergillus nidulans FGSC A4
Database: Gene Ontology annotations
Description: Any process that stops, prevents or reduces the frequency, rate or extent of mitotic cytokinesis.
Identifier: GO:1902413
Synonyms: down regulation of cytokinesis after mitosis; down regulation of mitotic cytokinesis; down-regulation of cytokinesis after mitosis; down-regulation of mitotic cytokinesis; downregulation of cytokinesis after mitosis; downregulation of mitotic cytokinesis
Parent terms: is a negative regulation of cytokinesis; is a regulation of mitotic cytokinesis
Regulates: negatively regulates mitotic cytokinesis
Child terms with annotated genes: negative regulation of mitotic cytokinetic process (1)
Aspect: biological process
Evidence codes: IBA biological aspect of ancestor

Genes annotated directly (1):
- ANIA_09413 (protein byrA): involved in, IBA

Further genes annotated to more specific terms (1):
- kin1 (protein kin1)
